# Familial Hypercholanemia

Organism: Rattus norvegicus
Source: Rat Genome Database disease ontology annotations
Evidence codes: ISO sequence orthology

Genes annotated directly (2):
- Ephx1 (epoxide hydrolase 1): ISO from CTD PMID:12878321
- Tjp2 (tight junction protein 2): ISO from CTD

Further genes annotated to more specific terms (2):
Baat Slc10a1

Identifier: DOID:9007118
Synonyms: FHCA; hypercholanemia
Parent terms: is a steroid inherited metabolic disorder
Child terms with annotated genes: familial hypercholanemia 3 (1); familial hypercholanemia 1 (3); familial hypercholanemia 2 (1)
